Structure: mesoderm pectoral fin bud
Species: Danio rerio
Database: Alliance of Genome Resources curated wild-type expression
Description: Mesoderm that is part of the pectoral fin bud.
Identifier: ZFA:0000789
Synonyms: mesoderm pectoral fin buds
Parent terms: is a mesoderm; part of pectoral fin bud
Child terms with annotated genes: zone of polarizing activity pectoral fin bud (1)
Aspect: zebrafish anatomy

Genes expressed here (12):
- fgf10a (fibroblast growth factor 10a): (Pharyngula:Prim-5, RNA in situ) PMID:24759614
- tbx15 (T-box transcription factor 15): (Pharyngula:Prim-5, RNA in situ) PMID:12175500
- hoxb5b (homeobox B5b): (Pharyngula:Prim-15, RNA in situ) PMID:22619390
- tbx5a (T-box transcription factor 5a): (Pharyngula:Prim-5, RNA in situ) PMID:10664151; (Pharyngula:Prim-5, RNA in situ) PMID:24759614
- sall4 (spalt-like transcription factor 4): (Pharyngula:Prim-15, RNA in situ) PMID:16501170
- osr2 (odd-skipped related transciption factor 2): (Pharyngula:Prim-15, RNA in situ) PMID:23913342
- dhrs3a (dehydrogenase/reductase 3a): (Pharyngula:Prim-15, RNA in situ) PMID:22619390
- shha (sonic hedgehog signaling molecule a): (Pharyngula:Prim-5, RNA in situ) PMID:16712834; (Pharyngula:Prim-15, RNA in situ) PMID:8269519
- eya1 (EYA transcriptional coactivator and phosphatase 1): (Pharyngula:Prim-5, RNA in situ) PMID:17258188
- fgf24 (fibroblast growth factor 24): (Pharyngula:Prim-5, RNA in situ) PMID:20950450; (Pharyngula:Prim-5, RNA in situ) PMID:24759614
- prdm1a (PR domain containing 1a, with ZNF domain): (Pharyngula:Prim-5, RNA in situ) PMID:37083955
- aldh1a2 (aldehyde dehydrogenase 1 family, member A2): (Pharyngula:Prim-15, RNA in situ) PMID:16774994
